Organism: Xenopus laevis
Source: Alliance of Genome Resources disease annotations
Evidence codes: IEA electronic annotation

Associated genes (7):
- tet2.L (tet methylcytosine dioxygenase 2 L homeolog): implicated via orthology, IEA based on TET2 (Hsa)
- etv6.L (ETS variant transcription factor 6 L homeolog): implicated via orthology, IEA based on ETV6 (Hsa)
- pdgfrb.S (platelet-derived growth factor receptor, beta polypeptide S homeolog): implicated via orthology, IEA based on PDGFRB (Hsa)
- csf3r.L (colony stimulating factor 3 receptor L homeolog): marker via orthology, IEA based on CSF3R (Hsa)
- etv6.S (ETS variant transcription factor 6 S homeolog): implicated via orthology, IEA based on ETV6 (Hsa)
- ddx41.L (DEAD-box helicase 41 L homeolog): implicated via orthology, IEA based on DDX41 (Hsa)
- tet2.S (tet methylcytosine dioxygenase 2 S homeolog): implicated via orthology, IEA based on TET2 (Hsa)

Further genes annotated to more specific terms (20):
gstm1.S, epor.L, cd40lg.S, cd40lg.L, vwf.L, calr.L, cd36.L, vcam1.S, thpo.L, thpo.S, gata1.L, calr.S, gsr.L, cd36.S, sh2b3.L, gata1.S, vcam1.L, sh2b3.S, jak2.L, jak2.S

Disease: myeloproliferative neoplasm
A myeloid neoplasm that is characterized by a group of slow growing blood cancers in which large numbers of abnormal red blood cells, white blood cells, or platelets grow and spread in the bone marrow and the peripheral blood.
Identifier: DOID:2226
Synonyms: chronic myeloproliferative disease; chronic myeloproliferative disorder; CMPD; CMPD, U; Myeloproliferative Neoplasms
Parent terms: is a myeloid neoplasm
Child terms with annotated genes: transient myeloproliferative syndrome (2); essential thrombocythemia (15); polycythemia vera (7)
